Set: Lysosomal multienzyme complex
Species: Homo sapiens
Database: Enrichr library Jensen COMPARTMENTS
Set type: proteins located in a subcellular compartment
Resource: http://compartments.jensenlab.org/

Genes (10):
- CTSA (cathepsin A)
- EDN1 (endothelin 1)
- ELN (elastin)
- GLB1 (galactosidase beta 1)
- HSA-MIR-106B-5P
- HSA-MIR-17-5P
- HSA-MIR-20B-3P
- KNG1 (kininogen 1)
- NEU1 (neuraminidase 1)
- OXT (oxytocin/neurophysin I prepropeptide)
